# protein complex scaffold activity

Organism: Gallus gallus
Source: Gene Ontology annotations
Aspect: molecular function
Evidence codes: IEA electronic annotation

A structural molecule activity of a protein-containing complex component that serves to hold the complex together. Protein complex scaffolds are integral members of complexes.

Genes annotated directly (1):
- CCDC6 (coiled-coil domain containing 6): enables, IEA

Further genes annotated to more specific terms (14):
- AKAP13 (A-kinase anchoring protein 13)
- CUL3 (cullin 3)
- CUL4A (cullin 4A)
- CUL4B (cullin 4B)
- CUL5 (cullin 5)
- CUL9 (cullin 9)
- DDB1 (damage specific DNA binding protein 1)
- KSR1 (kinase suppressor of ras 1)
- KSR2 (kinase suppressor of ras 2)
- LOC421255 (cullin-9-like)
- MAP2K1 (mitogen-activated protein kinase kinase 1)
- MAPK8IP1 (mitogen-activated protein kinase 8 interacting protein 1)
- MAPK8IP3 (mitogen-activated protein kinase 8 interacting protein 3)
- SPAG9 (sperm associated antigen 9)

Identifier: GO:0140378
Synonyms: protein-complex scaffolding activity; protein-containing complex scaffold activity
Parent terms: is a structural molecule activity
Child terms with annotated genes: MAP kinase scaffold activity (7); ubiquitin ligase complex scaffold activity (7)
